# hsa-miR-2682

Organism: Homo sapiens
Source: Harmonizome dataset TargetScan Predicted Nonconserved microRNA Targets
Set type: microRNA
Association: target gene-microRNA associations predicted using nonconserved miRNA seed sequences
Measurement: association by computational motif search

Genes (367):
IFIT1B, FBXO40, DLAT, IGFBP1, CEP55, FAM111B, EFCAB14, IL1RAP, PEX7, SPP1, APOB, FAABTP, SLC25A13, RAB3C, CLDN8, TMED7, SPMIP2, CADM2, UCHL5, BNC2, INPP4A, MAP3K7, RIT1, RHOH, FBXW10B,
MPEG1, TMEM25, EDIL3, MARCKS, DYNC1LI1, CALB1, ATAT1, NUP50, FCRL6, MDFIC, ZC3H15, SP3, CDC25A, UQCR11, ZBED8, RRAS2, STAT1, ZNF76, MYO16, CDK19, IQCJ, ATP8B4, CAV1, SRA1, TXNDC9,
HSD17B10, RDH12, ZNF784, GPIHBP1, ZNF800, KRT74, SGMS2, TASOR, FAM221B, ALDH6A1, C3orf70, TGFBI, PLRG1, GOLGB1, PDE6A, DKK1, IFIT3, KRTAP3-1, CNTN3, ING3, TPD52L3, CFAP69, SERPINB2, GRAMD2A, AGXT2,
ZNF74, WDR3, INSC, STMN2, SPRR2G, UNC119, MYO15A, LCP1, PRF1, RIOX2, BRIP1, TAF1A, C6orf120, SLITRK4, NEDD4, ANGEL1, GCM1, SMIM43, OLFM4, HRH2, CBLB, NCOR1, SRC, DNAJC18, CDH6,
SULT4A1, ABTB2, ZEB1, RILP, XYLT1, DAGLB, CARNS1, CCN5, SH3BP4, RBSN, C2orf15, SDAD1, DNALI1, ZNF16, ARG2, NETO2, MAST3, ENTPD4, MED31, MAP9, C8orf58, TMEFF1, STBD1, MAK16, WDPCP,
ZC3H7A, MSANTD3-TMEFF1, PAPLN, LINC02915, PIKFYVE, BDP1, ZNF184, PITHD1, EPCIP, ANGPTL7, NOL10, CA3, ADGB, PTGFR, DPH6, PAPSS2, THBS1, TAB2, CELF3, XRN1, FEM1A, STX6, REM2, S100A7A, TOX4,
RFC5, CTXN2, RMP64, GPR12, ZNF540, SPG21, INSL5, PDCD10, PATE4, NGDN, ATP6V0A2, SERPINB5, PRR15, NUDT16L1, AKR7A3, XRCC6, SH3BGRL2, CCL22, FDFT1, WASHC5, SULF2, DESI1, DNAJC13, CNTNAP3B, TAGAP,
DIDO1, RLIG1, GCLM, SLC26A2, SREK1IP1, ST8SIA3, SLC18A1, CASP6, MAGEA11, VSIG1, CXCL1, PRKG2, MYSM1, CDK17, CXCL2, ELF2, SACM1L, WDR26, SUCNR1, DEPTOR, ERV3-1, KTN1, SLAMF6, MLANA, MYCBP2,
MTX3, RAB31, JPT1, ZC4H2, LOC100506422, RAD50, NOS2, FSTL5, RSPO4, PI16, PFKFB3, ACSBG2, HTR5A, NBR1, DLGAP1, COG5, LYZ, ATPSCKMT, NBN, FBXO34, ZNF480, ADGRA2, DFFA, AKAP19, IL10RB,
ASXL1, MFSD8, ROR1, MAPK1IP1L, USP25, AKR7L, MANEA, DLG1, PABIR2, METTL16, PIAS1, EP300, KCNV2, YIPF5, REEP5, M6PR, POLR2G, CD86, TIPE2, PAK1, PXDN, E2F5, PSMA8, GLRA4, POFUT3,
CHMP4A, TEDDM1, KRT32, MASP2, PRELID2, ADI1, ARPP21, HECW1, SCP2, CHD6, FZD5, NSD3, PARN, KCTD7, GIPC2, MAMSTR, PYGB, TSPYL1, ABHD1, RTCB, ZXDC, GABRG1, GATA3, ATP1B3, CNTF,
NOLC1, RPAIN, WBP1L, IL5RA, NHLRC1, SPINK5, ANKRD6, CACNA2D4, LYST, SNIP1, PFKFB1, FBXO10, PGM2L1, COG3, MNS1, MYOCD, ABCB1, TSPYL4, DYNLT5, STAC, PTPDC1, TRIM32, HACE1, ABTB3, ENTPD3,
CNOT4, CEP72, ACKR1, UNC45B, RAB10, CMTM4, RNF19A, TUSC3, ARHGEF5, SLC30A6, TARP, GOLGA4, ENPP1, PDPN, MYB, ST8SIA2, NEU1, SLC19A2, BET1, CGA, CREB3, SLC30A10, CYP7A1, ELP3, NMUR2,
PIEZO2, WDFY3, NMNAT3, KPNA1, SURF1, MAN2A2, NEK11, NR5A2, CD14, WASL, DSC3, GFM1, TSSC4, LRRC18, DEPDC1, PSME4, SGPP1, PXMP4, FNBP1L, ZNF530, PROM2, ARPIN, PDK2, AVPR1B, SLC15A5,
IFT57, RAB4A, CALCRL, ATPAF1, TECPR2, RPP25L, GPATCH1, MTURN, MITF, TM9SF2, CYP27B1, RAB8B, CEP250, SLC26A7, ZMYM3, SH2D2A, BTBD7

Link: http://www.targetscan.org/cgi-bin/targetscan/vert_70/targetscan.cgi?mirg=hsa-miR-2682
